Breast_Amin06_82genes_StromaInteractions
Homo sapiens, GeneSigDB

Table 1 Categorical list of differentially expressed genes in benign stromal fibroblasts treated with conditioned media from malignant breast epithelial cells  vs. normal breast epithelial cells to investigate paracrine interactions between adipose fibroblasts and malignant epithelial cells are essential for structural and hormonal support of breast tumorsParacrine interactions between adipose fibroblasts and malignant epithelial cells are essential for structural and hormonal support of breast tumors Differentially regulated probe sets in benign fibroblasts in response to MCM vs. NCM treatments. Gene names  probe set ID  calculated p-values and fold-change are listed in respective columns. \Null\" indicates unknown genes. Genes that were upregulated are listed first followed by the downregulated genes; those selected for real-time PCR validation are shown in bold. Some genes are represented by multiple probe sets and are included in the list  thus 79 genes are represented by 82 probe sets"

Tissue: Breast
Study organism: Human
Platform: affy_U133A
Source paper: PMID 16735089, Table11

Genes (76):
ACTN1 AEBP1 AHNAK2 AKR1C2 AKR1C3 BACE2 C2CD3 CCDC28B CCL11 CCL2 CCN2 CCNE1 CD36 CEMIP CMAHP CNIH3 COL18A1 COL7A1 COL8A2 CTNNAL1 CXCL6 CYLD DDX17 DONSON DPYSL3
F2R GSDMB H1-10 HAUS7 HMGXB4 HSF1 HTR2B IL32 IL6 INHBA IP6K1 ITGA3 LIF LPP MAP2K3 MARS1 MAST2 MMP3 NFKB2 NOTCH2NLA NR3C1 NSUN5P1 OLFML3 PDPN PNN
PPME1 PTGS1 PTPRE RAD23A RANBP9 RASGRP1 RBPMS RELB RPL27 RUNX1 SETD5 SLAMF8 SLC1A3 SLCO3A1 SRPX2 SUSD6 SYNC TIAM1 TIMP3 TNFRSF11B TNFRSF21 TNFSF4 VEZF1 Y_RNA ZNF611
ZNF668
